# 2-cell embryo Ce

Organism: Caenorhabditis elegans
Source: WormBase development annotations

0-20min after first cleavage at 20 Centigrade.  Contains 2 cells.

Genes expressed at this stage (21):
- ani-1 (Anillin-like protein 1): WBPaper00054817
- atx-2 (Ataxin-2 homolog;Sm domain-containing protein): WBPaper00050197
- cyb-3 (G2/mitotic-specific cyclin-B3): WBPaper00050960
- dhc-1 (Dynein heavy chain, cytoplasmic): WBPaper00052847
- dnc-1 (Dynactin subunit 1;Dynein associated protein domain-containing protein): WBPaper00003225
- glp-1 (glp-1/Notch intracellular domain): WBPaper00001941
- hcp-1 (HoloCentric chromosome binding Protein): WBPaper00003772
- mex-3 (Growth-regulating factor;K Homology domain-containing protein): WBPaper00002572
- mex-6 (Zinc finger protein mex-6): WBPaper00028569
- neg-1 (Negative Effect on Gut development): WBPaper00046960
- nmy-2 (Myosin-11): WBPaper00054817
- oma-1 (CCCH-type zinc finger protein oma-1): WBPaper00005930
- oma-2 (CCCH-type zinc finger protein oma-2): WBPaper00005930
- ooc-3 (Chloride channel CLIC-like protein 1): WBPaper00004183
- pal-1 (Homeobox protein pal-1): WBPaper00002573
- par-3 (PDZ domain-containing protein;Partitioning defective protein 3): WBPaper00002346
- pkc-3 (Protein kinase C-like 3): WBPaper00003228
- pod-1 (Coronin-7): WBPaper00003758
- rhgf-2 (DH domain-containing protein): WBPaper00047112
- tth-1 (Thymosin beta): WBPaper00023907
- unc-59 (Septin): WBPaper00058988

Identifier: WBls:0000007
Parent terms: is a occurrent; is a C. elegans life stage occurring during blastula embryo; part of blastula embryo Ce
